Set: Depression_Cerebral cortex_GSE12654
Species: Homo sapiens
Database: Harmonizome dataset GEO Signatures of Differentially Expressed Genes for Diseases
Study: GSE12654
Link: http://www.ncbi.nlm.nih.gov/geo/query/acc.cgi?acc=GSE12654
Set type: disease perturbation
Association: gene-disease associations by differential expression of gene following disease perturbation
Measurement: gene expression by microarray

Increased expression (300):
GABARAP, CDK10, CETN3, LSM14A, SYT11, PDE4DIP, PLAGL2, ST20, CEP350, NR2C1, CALB1, ZFP36L1, RCAN1, ABCF1, WDR45, EDA, NECTIN2, ABCC8, PPP1R12B, SEC62, FLT3LG, PC, CAPZB, CLNS1A, RANBP2,
MAP2K2, GAK, PARN, PRELP, STK38, ADSL, CLDN9, RPL18, TMEM131L, POLR2J, FEZ1, E2F5, SNX2, PSME3, UBE2A, LARS2, PRELID3A, MSH3, VAMP5, LETMD1, APBB2, RNGTT, PHF3, TMCO1, DNAJC11,
PFKFB3, RWDD3, NUCB2, RHBDL1, UPF2, MCRS1, ANK3, GOLGB1, GTF2E1, ATG13, YPEL1, ACTR1A, ZBTB43, GFPT1, BMS1, SCRIB, CSNK2A1, LSM2, DBI, SEC14L1, FRY, CACYBP, CEBPG, AQP4, RTCA,
RAD51C, SNRNP27, ARFGEF1, PGD, JARID2, SENP5, NDUFA6, WFDC2, TSPAN31, TBL3, PRPF4, MAP2K5, DPYSL4, AQR, PABPC4, C2CD2, TRAPPC8, DPYD, MTMR11, GLDC, PDIA3, KDR, ABCD3, PSMA2, INPP5K,
ZNF629, VPS51, EHD1, GLP1R, HOMER2, IMP4, MX1, CFDP1, OTUD3, MAN1A1, FUBP1, IBTK, RBM6, SEPTIN11, NECTIN3, NAGPA, LTBP1, C1QL1, NCAPD3, MAD2L1, APC, IAH1, YIPF1, CTNNB1, HOXD13,
MMP14, SLC3A2, IFT27, SPTB, PUF60, GLT8D1, PMS2P3, PRKAB1, HOXB6, ETHE1, MTIF2, KLHL35, ATP5F1D, EVI5, CLPX, SAMHD1, NDUFS6, ZFYVE26, LDHB, OXA1L, GALNT1, NOP56, EIF2B4, SAR1A, TMED5,
SEC24B, LRRFIP1, M6PR, GPR143, DPYSL3, MUC1, NGDN, ERCC5, MRPL58, EIF4E2, TM9SF2, CUX1, EIF1, SWAP70, CUL4B, COX7C, PCBP4, POLD4, ARSA, CCR5, GPATCH8, SGMS1, NQO2, MAP1LC3B, DPT,
PPFIA1, COPB1, FXR2, AKAP1, UNC119, DCLRE1A, TBC1D9B, KHDC4, NEFL, SRPRA, RAB13, CFL2, REEP2, SSR2, DNAJC13, RGL1, PSD4, BRCA1, MKRN1, PTOV1-AS1, BCL6, RPS28, ZNF136, OSBPL1A, PPT2,
HCCS, TRIM66, DEFA5, ZNHIT1, PLIN3, LY9, RPS25, GRK3, STOML1, PSIP1, CCNE1, MARK3, ATIC, GULP1, RNF139, CDKN2D, GPSM2, WASHC5, IFT20, RBPMS, LOC100507424, IGF2R, MTMR3, RPL22, PDZD2,
TBXT, RUVBL2, DSC3, SCAPER, KRIT1, PRCC, VAPA, SDHC, GIT2, EMG1, CHMP1A, RBM8A, MLEC, SLC18A3, MAPKAPK2, MTREX, IDS, DIP2C, HNRNPH3, RBMXL2, CALCOCO2, KIF5B, PHC2, UBC, RET,
TARS1, CDC34, ARL6IP1, PNO1, H2AX, GGT5, PSMA1, TUBGCP2, YLPM1, MYL12A, TRIM58, ZKSCAN1, ATG5, SAP30, BPGM, IL24, MPHOSPH10, ZNF133, SURF1, SMPDL3A, SNX7, RPS16, NSFL1C, MAPRE1, TPX2,
ERI3, ADH7, TUBA1B, MERTK, RSBN1, STEAP1, HCRTR2, S1PR3, CLDN14, MANF, PDE1C, AMIGO2, TMCC2, USP12, CYP3A5, EFEMP2, MRPS27, NSMAF, PSME4, SPHK2, ODC1, TNFRSF14, FAU, PKD2, SGPL1

Decreased expression (300):
JAG2, ARHGAP1, FKBP15, SRRT, PLCB2, PES1, DNAJB6, CDIPT, IRF3, VARS1, ATP7A, CTSF, HAAO, RING1, ZBTB35, MXRA8, OS9, CPNE6, TCOF1, COG4, CBFA2T2, FASN, TBC1D22A, HTRA2, VPS11,
LMNB2, GNE, CALCOCO1, PEX10, SEC24C, LARP4B, PHF21A, FKBP4, NBL1, KCTD7, RRP9, PGAM1, AP1B1, TM9SF1, SYMPK, OR1E1, EIF6, HYOU1, C2, HGS, IFNA4, ICAM5, MLH1, XRCC6, BAX,
NRG2, EBP, PSMD3, TAPBP, STIP1, CRKL, MADD, ARHGAP33, PPP2R5D, CD33, MED8, PPP1CA, FCHSD2, MINAR1, GPR162, PPFIA4, DAPK3, TMEM184B, LPO, TCF25, NDUFAF1, BRD2, TYK2, BECN1, COL6A2,
TUBG1, ZFR, CSN2, ST6GAL1, OAZ2, NRXN2, PLCG1, CUL7, SMG5, MCAT, RSRC2, NFYC, ITGAV, HSPA4, DOLK, DNAJC4, MMP11, ILK, CLEC3B, UCP3, SGSM2, PCOLCE, LMTK1, CD34, MUTYH,
ADAM22, DEGS1, KLHL20, OGG1, MXRA7, GOLGA3, DPH2, FICD, CHST10, NCKIPSD, ARHGAP4, AP4M1, KLHL9, GNG4, TMED2, CTDNEP1, SREK1, TFAP4, GRAMD1B, NPAS2, CNOT4, SPINT1, POLDIP3, GOLGA1, HLA-J,
ZNF324, CHRNB1, ARFGAP2, TUBB, DHX30, ASNS, KCNH2, PPP1R11, RAB1A, RGS12, SPIB, AKT1, BRAP, SLC8A1, TAF5L, LY6G6C, BTD, ACTL6B, SLC6A7, TRIP13, PIP5K1A, MMACHC, MYO7A, NUP62, ACHE,
OR2F1, PRPH, CYP2D6, RAB8A, TDRD7, TMEM147, TM7SF2, PDLIM7, KCTD2, INE1, PAX7, NCDN, TRPC1, DDX46, GRAMD4, RAF1, RAC3, CNKSR1, PITX2, HSD11B1, PTPRN, SMARCB1, HNRNPU, TRIOBP, FABP6,
ADORA2A, HNRNPAB, TSC2, IGFALS, AP2M1, UCP2, ACTR1B, KLHL4, POLR2A, VSTM4, ATP8A1, SFPQ, AHCY, SORCS3, GPAA1, SLC1A7, WAS, SSX2IP, GSTO1, MYO1E, ARHGDIG, AP1S1, GPR50, GFPT2, MPHOSPH9,
SLCO2B1, COL11A2, COL6A1, BORCS8-MEF2B, ATN1, CSNK1D, ARHGEF1, DAPK2, CDHR1, ATP9A, CCT6A, DNASE1, ULK2, RNPS1, CCT4, ILF3, CCS, KIF21B, MADCAM1, SF3B4, ARHGAP45, PSMB3, IRF6, SLC22A5, ARIH2,
SPN, MRPL49, SLC8A2, ALDH3A1, MMP15, DDB1, RNFT2, FRMPD1, PDK2, INSM1, USP22, IHH, ZFP36L2, MFN2, KCNQ1, INPPL1, ST6GALNAC4, RPP38, GLB1, ADAM9, DENND2B, CLDN4, WDR1, UBE2S, IDI1,
PLOD1, SCNN1A, MYEF2, NCSTN, MZF1, PPIB, NDRG2, SORL1, CRYBB2, PGLYRP1, E2F3, SF1, WBP2, DNM1, IL1RN, GRM4, MBD4, BRMS1, TNPO2, PIK3C3, SZT2, ATP2C1, FLRT1, SH3BP5, PRKN,
MRPL40, MYOZ3, LILRA3, ING2, PPIL6, SLC75A1, CHPF, H1-0, ECM2, PRKACA, CX3CR1, STX1A, MYOF, GPR35, PEX3, TEAD3, TXN2, TIMM17B, CEACAM5, ECD, ZNF142, KRT7, POLD3, SEMA7A, PXDN
